Organism: Homo sapiens
Source: ChEA3 tissue library, endocrine glands
Content: genes co-expressed with the factor in samples of this tissue

Co-expressed genes (300):
CTD-2027I19.2 CANX ART5 GOLGA8K GDF10 BBOX1 SELENOV SH2D4B THSD7B DBX2 RP5-874C20.8 RP11-578F21.6 CYP3A7-CYP3A51P ALDH3A1 RP11-296A16.1 HS3ST6 MMP27 RP3-369A17.6 CTD-2026G22.1 CTC-260E6.2 TMEM59 TNNT1 MYL2 HNRNPDL TNNT3
SLN YBX3 CFAP61 PROC TSKS WDR38 TRDN AURKC XPNPEP2 THPO CNTN3 BFSP1 CRHR2 RASGEF1C SBK3 CATSPER3 RIBC1 TNNI2 C1orf87 CPQ MBD2 SLC26A9 SLC5A11 AMPD1 FBXL5
SPATA9 LARP4P AC002310.11 RP11-169K16.8 ODAM RASL10A SPMIP6 CES1P1 SPEF1 CSDE1 ASGR2 OPN4 FUBP3 DHRS7C JAKMIP1 GLI1 EBF3 ARPC4-TTLL3 LOC102724594 NSMCE4A MAT2B PMF1-BGLAP SEMA3D ASIP IL18RAP
ZFP91-CNTF CFAP46 VIT MORN1 FLNC RBM11 NT5C3AP1 KCNE2 ACTN2 RP11-443P15.2 C9orf43 THRAP3P1 VIP TAC1 SPINK5 SLC6A12 IRX6 RPS16 TMEM151A SMTNL1 RAP1GAP CCDC47 ANKDD1B UNC45B SLC6A13
TTLL10 SLC35D2 INTS10 MTMR14 CES1 CASC3 TULP2 TNNI1 ANGPTL8 DSCAML1 THRAP3 ZDHHC1 ZKSCAN8P1 STYK1 RAP1A MYH15 C10orf90 SEL1L2 EGF KDM1B MBIP NRG3 SNTA1 TAS2R14 APOBEC3H
ABLIM2 RGS7 ASB14 AC002985.3 CACNG6 CRYZ TRIM63 MYF6 GOLGA8Q RP1-130H16.18 TMEM171 ZFP2 CIRBP LARP7 PRUNE1 SLC2A9 PRRG2 PDE1A PPP1R36 COP1 WEE2 CAVIN4 MYOZ1 ALDH1A1 MAP7D1
PPP1R3F GOLGA8VP PTPRA CUTC VIPR1 FHL1 AIMP1 GLRA4 GLIS1 STK25 MYRIP ZNF30 SETD3 PHOSPHO2 ZNF76 KLRG2 CEP70 KRI1 SLC26A5 KEAP1 TRPM5 MIOS AIF1L SH2D2A TOR1AIP1
CFAP43 SERPINF2 BAG3 ERC2 CUX2 ING4 DTX2P1 KCNH8 RP11-548K23.11 C11orf52 FIP1L1 TMEM87A CLCNKB RSPH1 PARD6A PRAP1 HFM1 IFT54 BMX HNRNPUL2-BSCL2 NRAP LRRFIP2 SYTL3 IFT140 UPF2
TLE6 KRABD1 NPAS1 SOX5 HHEX DDX23 RMP64 EIF1 BIVM-ERCC5 GNA14 MYO3A KIT PPFIBP2 KLHDC9 USH1C ZFYVE21 ZNF622 DNAI1 CHD4 EBF4 HSPA4 ENO3 ZHX1-C8orf76 ATP2C2 REM1
MDH1B PCDH19 ATP6V0C MAGOH TACC2 TECTA ALKBH2 FBF1 ILKAP SLC25A12 VTI1BP1 GOLGA5 ELAVL4 SFTPD LGI4 ARPP21 GAL3ST1 DIRC3 XIRP2 LIMCH1 DDX24 SHD TSC2 RAD21L1 CTNNAL1
TRA2A ASPG HYI STX19 DYNC1I1 KSR1 DCAF6 CYBRD1 ACAD8 HSPA12B CERS4 NSMCE1 SPA17 GRIK4 AMD1P3 CHRND INMT-MINDY4 LIX1 RBAK-RBAKDN HAAO KIAA1755 MARK1 NCAPH2 RP11-343C2.11 CMTR1
IL15RA ESRP2 USP11 GSTM1 CAST NRXN2 AC008074.1 ALG1L1P SYT13 CALCOCO1 TTC13 LPCAT2 CCDC192 RIOX2 LEP AP3B1 CRELD2 NUPR1 CBLC PLEKHH1 ECHDC2 CLEC5A BEND5 GLOD5 MYO7B

Transcription factor: TBX22 (T-box transcription factor 22)
